WASH complex
Candidozyma auris, Gene Ontology annotations

A protein complex that localizes at the surface of endosomes, where it recruits and activates the Arp2/3 complex to induce actin polymerization. In human, the WASH complex is composed of F-actin-capping protein subunits alpha and beta, WASH1, FAM21, KIAA1033, KIAA0196 and CCDC53.

Identifier: GO:0071203
Parent terms: is a protein-containing complex; part of cytoplasm
Aspect: cellular component
Evidence codes: IEA electronic annotation

Genes annotated directly (1):
- CJI97_001579: part of, IEA
